Organism: Xenopus laevis
Source: Alliance of Genome Resources disease annotations
Evidence codes: IEA electronic annotation

Associated genes (2):
- jph2.L (junctophilin 2 L homeolog): implicated via orthology, IEA based on JPH2 (Hsa)
- jph2.S (junctophilin 2 S homeolog): implicated via orthology, IEA based on JPH2 (Hsa)

Disease: hypertrophic cardiomyopathy 17
A familial hypertrophic cardiomyopathy that has material basis in heterozygous mutation in the junctophilin gene (JPH2) on chromosome 20q12.
Identifier: DOID:0110323
Synonyms: cardiomyopathy familial hypertrophic 17; CMH17
Parent terms: is a familial hypertrophic cardiomyopathy
